PMC5358377 SF6
Homo sapiens, Enrichr library PFOCR Pathways 2023

Study: PMC5358377
Set type: genes read from a pathway figure of a published paper
Resource: https://pfocr.wikipathways.org/

Genes (9):
- BCL2 (BCL2 apoptosis regulator)
- ATG10 (autophagy related 10)
- MTOR (mechanistic target of rapamycin kinase)
- WDFY3 (WD repeat and FYVE domain containing 3)
- ATG3 (autophagy related 3)
- C3 (complement C3)
- ATG7 (autophagy related 7)
- STX17 (syntaxin 17)
- ATG13 (autophagy related 13)
